MP_ABNORMAL_MATURE_B_CELL_MORPHOLOGY
Mus musculus, MSigDB 2026.2.Mm, Mammalian Phenotype Ontology

any structural anomaly of the mature form of a B cell, a type of lymphocyte whose defining characteristic is the expression of an immunoglobulin complex

Exact source: MP:0008171

Members (230):
Dock8, Dicer1, Polb, Pdcd1, Prkcb, Rras2, Rorc, Ltbr, Pnp, Lmbr1l, Mir210, Mir150, Irf1, Arid3a, Gimap1, Bach2, Cd84, Klhl14, Duoxa2, Niban3, Fas, Bmf, Timp2, Cog6, Dclre1c,
Tlr4, Pik3ap1, Icos, Nfkbia, Bmal1, Git2, Paxx, Il2, Zbtb1, Fam72a, Cd81, Cd6, Dock11, Il2rb, Rela, Il6st, Birc3, Dlk1, Tnfrsf13c, Ltb, Atp11c, Ackr3, Ikbkb, Ptgs2, Mtor,
Sh2d3c, Tnf, Ighg2c, Nfkb2, Zc3h12c, Lnx1, Cd79a, Dock10, Was, Parp14, Sash3, Tnfsf15, Rel, Sppl2a, Wbp1l, Ighm, Pepd, Pik3cd, Mfng, Apoe, Dock2, Mir155, Rhof, Avpr1a, Atm,
Cd40, Ftx, Maml1, Son, Map3k14, Ptpn2, Ptpn22, Nedd9, Fcgr2b, Rac2, Arhgef1, Igll1, Unc93b1, Bcl2l11, Cyld, Bst1, Il21, Gimap5, Bcl3, Pdia6, Npy1r, Pgm3, Spi1, Kdelr1, Cd22,
Tlr7, Efhd2, Ikzf3, Vav1, Fcamr, Ydjc, Samsn1, Ptprj, Stat1, St6gal1, Fcmr, Themis, Cr2, Aicda, Myoz1, Bcl6, Nfkbib, Rinl, Siglec1, Gm5544, Plcg2, Cd79b, Pirb, Klhl6, Itgb2,
Rgs1, Siglecg, Rgs13, Magt1, Aire, Dph6, N4bp1, Pou2f2, Fasl, Ebf1, Ms4a1, Sfn, Diaph1, Cd19, Prkcd, Lyn, Nfkb1, Pkn1, Cd72, Tyrobp, Pik3r1, Sema4d, Btk, Dll1, Aldh1l2,
Sh2b2, Il5, Dtx1, Lrrc8a, Irf8, Abcg8, Myb, Jak3, Clta, Rragc, Nfkbid, Tle4, Adgrg3, Tnfsf13b, Il5ra, Socs1, Nlrp1a, Card11, Syk, Eps15, Lta, Tlr8, Micu1, Fnip1, Tbrg1,
Batf, Cd274, Spns2, Ets1, Tnfrsf13b, Ptprc, Itk, Bank1, Ncf2, Tmem127, Blnk, Lair1, Cd5, Elmo1, Sik3, Pld4, Fgfr4, S1pr2, Xrcc5, Pfdn1, Tnip1, Sh3bp2, Prkdc, Klrb1, Malt1,
Arhgap17, Arhgap45, Galnt1, Il7r, Inpp5d, Pax5, Nkx2-3, Traf3ip2, Ccr6, Dapp1, Sh2d1a, Cxcl13, Wipf1, Rasgrp1, Bcl10, Fli1, Tg, Notch2, Hax1, Plcl2, Ikzf1, Cdh17, Ighg1, Zfp574, Gt(ROSA)26Sor,
Stk4, Tox2, Ptpn6, Zeb1, Gapt
